Set: cell-cell junction maintenance (GO:0045217)
Species: Danio rerio
Database: FishEnrichr library GO Biological Process GeneRIF Predicted zscore
Set type: genes predicted for the term from their co-expression with genes already linked to it

Genes (86):
- actl6a (actin like 6A)
- acvr1l (activin A receptor, type 1 like)
- alcamb (activated leukocyte cell adhesion molecule b)
- amotl2a (angiomotin like 2a)
- appb (amyloid beta precursor protein b)
- arf1 (ARF GTPase 1)
- ccdc136b (coiled-coil domain containing 136b)
- cdh2 (cadherin 2, type 1, N-cadherin (neuronal))
- cers2b (ceramide synthase 2b)
- chd7 (chromodomain helicase DNA binding protein 7)
- clstn1 (calsyntenin 1)
- cntn1b (contactin 1b)
- ctcf (CCCTC-binding factor (zinc finger protein))
- ctnnb1 (catenin beta 1)
- dld (deltaD)
- duox (dual oxidase)
- e2f7 (E2F transcription factor 7)
- eftud2 (elongation factor Tu GTP binding domain containing 2)
- elavl1a (ELAV like RNA binding protein 1a)
- epha4a (eph receptor A4a)
- ephb4a (eph receptor B4a)
- erbb3a (erb-b2 receptor tyrosine kinase 3a)
- etv4 (ETS variant transcription factor 4)
- etv5b (ETS variant transcription factor 5b)
- ewsr1a (EWS RNA binding protein 1a)
- fam53b (family with sequence similarity 53 member B)
- fgf3 (fibroblast growth factor 3)
- fgfr1a (fibroblast growth factor receptor 1a)
- foxa3 (forkhead box A3)
- fus (FUS DNA/RNA binding protein)
- gja5b (gap junction protein, alpha 5b)
- gna12a (G protein subunit alpha 12a)
- gsc (goosecoid)
- gspt1l (G1 to S phase transition 1, like)
- has2 (hyaluronan synthase 2)
- hif1aa (hypoxia inducible factor 1 subunit alpha a)
- igf2bp1 (insulin like growth factor 2 mRNA binding protein 1)
- kif1b (kinesin family member 1B)
- lama1 (laminin subunit alpha 1)
- lamb1a (laminin subunit beta 1a)
- lft1 (lefty1)
- lpp (LIM domain containing preferred translocation partner in lipoma)
- mapk8ip3 (mitogen-activated protein kinase 8 interacting protein 3)
- mib1 (MIB E3 ubiquitin protein ligase 1)
- mttp (microsomal triglyceride transfer protein)
- ndrg4 (NDRG family member 4)
- nucleolin (nucleolin multifunctional protein)
- olig2 (oligodendrocyte lineage transcription factor 2)
- onecutl (one cut domain, family member, like)
- pcna (proliferating cell nuclear antigen)
- pip5k1aa (phosphatidylinositol-4-phosphate 5-kinase, type I, alpha, a)
- prkar1aa (protein kinase, cAMP-dependent, regulatory, type I, alpha (tissue specific extinguisher 1) a)
- prpf8 (pre-mRNA processing factor 8)
- qki2 (QKI, KH domain containing, RNA binding 2)
- qkia (QKI, KH domain containing, RNA binding a)
- rab11a (RAB11a, member RAS oncogene family)
- rad21a (RAD21 cohesin complex component a)
- s100b (S100 calcium binding protein, beta (neural))
- sall4 (spalt-like transcription factor 4)
- slc16a1b (solute carrier family 16 member 1b)
- slc1a2b (solute carrier family 1 member 2b)
- smarca4a (SWI/SNF related BAF chromatin remodeling complex subunit ATPase 4a)
- smo (smoothened, frizzled class receptor)
- snap25a (synaptosome associated protein 25a)
- sox10 (SRY-box transcription factor 10)
- sox11b (SRY-box transcription factor 11b)
- sox2 (SRY-box transcription factor 2)
- sox9a (SRY-box transcription factor 9a)
- sptan1 (spectrin alpha, non-erythrocytic 1)
- stm (starmaker)
- tardbp
- tbx16 (T-box transcription factor 16)
- tbxta (T-box transcription factor Ta)
- tdgf1 (teratocarcinoma-derived growth factor 1)
- tert (telomerase reverse transcriptase)
- tnr (tenascin R (restrictin, janusin))
- top2b (DNA topoisomerase II beta)
- tp53bp2a (tumor protein p53 binding protein, 2a)
- vangl2 (VANGL planar cell polarity protein 2)
- vax1 (ventral anterior homeobox 1)
- vegfc (vascular endothelial growth factor c)
- wee1 (WEE1 G2 checkpoint kinase)
- wnt11 (wingless-type MMTV integration site family, member 11)
- ybx1 (Y box binding protein 1)
- zeb1b (zinc finger E-box binding homeobox 1b)
- zfpm1 (zinc finger protein, FOG family member 1)
